Organism: Homo sapiens
Source: miEAA, miRTarBase mature

microRNAs (1):
hsa-miR-26b-5p

microRNA set: IL1R2
